Phenotype: atrial cardiac muscle cell action potential
Species: Danio rerio
Database: ZFIN single-gene phenotypes, by affected structure or process
Description: An action potential that occurs in an atrial cardiac muscle cell.
Identifier: GO:0086014
Parent terms: is a cardiac muscle cell action potential involved in contraction; part of atrial cardiac muscle cell to AV node cell signaling
Aspect: biological process

Genes whose perturbation gives this phenotype (3):
- prrx1a (paired related homeobox 1a): (decreased duration) AB/TU + MO4-prrx1a ZDB-PUB-171005-8; (process quality) AB/TU + MO4-prrx1a ZDB-PUB-171005-8; (process quality) AB/TU + MO2-prrx1a ZDB-PUB-171005-8; 1 more
- neurl1aa (neuralized E3 ubiquitin protein ligase 1Aa): (increased duration) AB/TU + MO1-neurl1aa ZDB-PUB-140816-14; (increased duration) AB/TU + MO2-neurl1aa ZDB-PUB-140816-14
- cand1 (cullin associated and neddylation dissociated 1): (increased duration) AB/TU + MO1-cand1 ZDB-PUB-140816-14; (increased duration) AB/TU + MO2-cand1 ZDB-PUB-140816-14
